acetochlor CTD 00001969
Homo sapiens, Enrichr library DSigDB

Set type: genes related to a drug: targets, kinase assay hits, perturbation signatures and literature links
Resource: http://tanlab.ucdenver.edu/DSigDB/DSigDBv1.0/

Genes (15):
GSTO1, AR, PPARG, CYP2B6, CYP3A4, ABCB1, MITF, CYP19A1, HSPB1, ESR1, STK33, IL1B, NFE2L2, ALDH1A1, ABCC1
